# regulation of endosome organization (GO:1904978)

Organism: Homo sapiens
Source: miEAA, GO Annotations indirect mature

microRNAs (57):
- hsa-miR-1227-5p
- hsa-miR-125a-5p
- hsa-miR-125b-5p
- hsa-miR-126-3p
- hsa-miR-128-1-5p
- hsa-miR-128-2-5p
- hsa-miR-1296-3p
- hsa-miR-136-5p
- hsa-miR-142-5p
- hsa-miR-150-5p
- hsa-miR-205-3p
- hsa-miR-214-5p
- hsa-miR-222-3p
- hsa-miR-296-5p
- hsa-miR-30a-5p
- hsa-miR-3151-5p
- hsa-miR-3174
- hsa-miR-3194-5p
- hsa-miR-324-5p
- hsa-miR-331-3p
- hsa-miR-338-3p
- hsa-miR-340-5p
- hsa-miR-345-3p
- hsa-miR-34a-5p
- hsa-miR-3658
- hsa-miR-365a-3p
- hsa-miR-3942-3p
- hsa-miR-4319
- hsa-miR-4324
- hsa-miR-4424
- hsa-miR-4446-5p
- hsa-miR-4732-3p
- hsa-miR-4735-5p
- hsa-miR-4755-5p
- hsa-miR-4775
- hsa-miR-4786-3p
- hsa-miR-5006-3p
- hsa-miR-5590-3p
- hsa-miR-590-3p
- hsa-miR-6501-3p
- hsa-miR-670-5p
- hsa-miR-6729-3p
- hsa-miR-6748-3p
- hsa-miR-6761-5p
- hsa-miR-6762-5p
- hsa-miR-6796-3p
- hsa-miR-6801-3p
- hsa-miR-6810-3p
- hsa-miR-6845-5p
- hsa-miR-6849-3p
- hsa-miR-6858-3p
- hsa-miR-7-5p
- hsa-miR-7843-3p
- hsa-miR-874-5p
- hsa-miR-92a-3p
- hsa-miR-99a-3p
- hsa-miR-99b-3p
